Kinase: EIF2AK4 (eukaryotic translation initiation factor 2 alpha kinase 4)
Species: Homo sapiens
Database: KEA3, GTEx.coexp library
Content: genes co-expressed with the kinase across GTEx samples

Co-expressed genes (300):
ABCE1, ABL2, ACBD3, ADAM12, ADAM9, ADAMTS12, ADAMTS2, ADAMTS6, AGAP2-AS1, ALDH1L2, ALG10, ALG10B, ALG11, ANAPC1, ANKRD28, ANXA5, ARCN1, ARSJ, ASCC3, AZI2, BAZ1B, BCL2L2-PABPN1, BICC1, BMPER, BOLA2,
BRIX1, C5orf15, C6orf120, CALU, CCBE1, CCDC80, CD109, CDC27, CDK4, CENPBD1P, CHAMP1, CHML, CITED2, CLEC11A, CLMP, CNIH1, COA7, COL1A1, COL1A2, COL5A2, COL6A3, COPA, COPB1, COPB2, CTHRC1,
CYP7B1, DCAF13, DCBLD1, DCBLD2, DHX33, DIRC1, DKK1, DOCK7, DPH5, DSE, DSEL, EDA2R, EIF2S2, ELAC1, EMC1, ERCC8, EXT2, FAF2, FANCB, FAP, FBN1, FBN2, FBXO22, FBXW8, FCF1,
FGF5, FKBP10, FKBP14, FKTN, FN1, FOXD1, FRMD6, FSTL1, GANAB, GARS1, GART, GAS6-DT, GCC2-AS1, GDF5, GNAS-AS1, GNPNAT1, GOLGA5, GOPC, GPR176, GPR180, GPX8, GREM1, GTF2H3, GUSBP5, HEATR1,
HIF1A-AS1, HMGA2, HOXC-AS3, HOXC8, HS3ST3A1, HTR7P1, HYCC1, IARS1, ICE1, IFNE, IGF2BP2, IGF2BP3, IKBIP, IL6ST, INSYN2B, ITPRIPL2, KCNK2, KDELR3, KIRREL1, KLHL9, KNOP1, LAMC1, LARS1, LCMT2, LINC00449,
LINC00517, LINC00525, LINC00595, LINC00601, LINC00960, LINC00968, LINC01085, LINC01111, LINC01117, LINC01119, LINC01204, LINC01426, LINC01465, LINC01775, LINC01787, LINC01960, LINC02015, LINC02104, LINC02454, LMAN1, LNCTAM34A, LOX, LOXL2, LRP12, MAK16,
MBTPS2, MDM2, MED1, METTL15, MGAT2, MIR199A2, MIR4527HG, MME, MPP4, MRPL3, MTDH, MTX3, MYOSLID, NANP, NECTIN3, NID2, NIFK, NT5E, OLFML3, OPN3, OR1Q1, OR7E12P, OSTC, P3H4, PALM2AKAP2,
PAPPA, PCDH18, PCDHGA10, PCDHGA11, PCDHGA12, PCDHGA7, PCDHGB4, PCNX4, PCOLCE, PDP2, PGBD4, PHAX, PLOD1, PLOD2, PLOD3, POFUT1, POGLUT2, POMK, POP1, PRKD1, PRKDC, PRMT6, PRR16, PRRC1, PSG1,
PTCD2, PTX3, PUS7L, PXDN, QNG1, RAD1, RAD50, RASAL2-AS1, RCN1, RCN3, RECK, RECQL, REV3L, RFX8, RIOK2, RMND1, RPL7L1, RPSAP52, RRAS2, SAR1A, SBF2, SEC13, SEC23IP, SEPTIN11, SHC1,
SHQ1, SIM1, SKP2, SLC25A32, SLC30A5, SLC35B2, SLC9A7, SLX4IP, SMG8, SNAI2, SNAPC1, SNRPE, SP2-AS1, SPIN2A, SPRY4-AS1, SRGAP1, SRP72, SSB, STEAP1, STEAP1B, STT3A, SUCLG2-DT, SWINGN, TAF1A, TAF1B,
TARS1, TENM3, TICAM2, TIGD6, TMCC1-DT, TMEM119, TMEM184C, TMEM263, TMEM267, TMX1, TMX3, TNFRSF10D, TNPO1, TRAM1, TRAM2, TRIAP1, TRIM44, TWIST1, TWIST2, TXNRD1, UGDH-AS1, UGGT1, ULBP1, ULBP3, UTP20,
UTP23, UTP25, VGLL3, WASHC5, WDR12, WDR3, WNT5A, XPOT, YIPF5, YY2, ZBTB38, ZFP69B, ZNF146, ZNF215, ZNF221, ZNF225, ZNF287, ZNF337-AS1, ZNF501, ZNF805, ZNF84, ZNHIT6, ZSCAN20, ZSCAN23, ZZZ3
